GO term: carboxy-lyase activity
Species: Saccharomyces cerevisiae S288C
Database: Gene Ontology annotations
Description: Catalysis of the nonhydrolytic addition or removal of a carboxyl group to or from a compound.
Identifier: GO:0016831
Synonyms: decarboxylase activity
Parent terms: is a carbon-carbon lyase activity
Child terms with annotated genes: adenosylmethionine decarboxylase activity (1); diphosphomevalonate decarboxylase activity (1); glutamate decarboxylase activity (1); indole-3-glycerol-phosphate synthase activity (1); ornithine decarboxylase activity (1); orotidine-5'-phosphate decarboxylase activity (1); phosphatidylserine decarboxylase activity (2); phosphoenolpyruvate carboxykinase activity (1); phosphopantothenoylcysteine decarboxylase activity (3); phosphoribosylaminoimidazole carboxylase activity (1); pyruvate decarboxylase activity (5); uroporphyrinogen decarboxylase activity (1); oxaloacetate decarboxylase activity (2); branched-chain-2-oxoacid decarboxylase activity (5); indolepyruvate decarboxylase activity (4); phenylpyruvate decarboxylase activity (4); 4-hydroxyphenylpyruvate decarboxylase activity (4); 4-hydroxy-3-methoxy-5-polyprenylbenzoate decarboxylase activity (1)
Aspect: molecular function
Evidence codes: IBA biological aspect of ancestor; IDA direct assay; IEA electronic annotation; IMP mutant phenotype

Genes annotated directly (3):
- PAD1 (phenylacrylic acid decarboxylase PAD1): enables, IMP PMID:11693915; IMP PMID:8181743; IBA
- FDC1 (putative phenylacrylic acid decarboxylase FDC1): enables, IDA (has input ferulic acid) PMID:25647642; IDA (has input coumaric acid) PMID:25647642; IDA (has input cinnamic acid) PMID:25647642; IDA (has input ferulic acid; has input 4-coumaric acid) PMID:25862228; 3 more
- ARO10 (phenylpyruvate decarboxylase ARO10): enables, IMP PMID:10753893; IEA

Genes annotated directly: enables, IEA (6):
COQ4, MVD1, PDC1, PDC5, PDC6, THI3

Further genes annotated to more specific terms (15):
- SIS2 (phosphopantothenoylcysteine decarboxylase complex subunit SIS2)
- URA3 (orotidine-5'-phosphate decarboxylase)
- PCK1 (phosphoenolpyruvate carboxykinase PCK1)
- PSD1 (phosphatidylserine decarboxylase 1)
- SPE2 (adenosylmethionine decarboxylase SPE2)
- ADE2 (phosphoribosylaminoimidazole carboxylase ADE2)
- VHS3 (phosphopantothenoylcysteine decarboxylase complex subunit VHS3)
- CAB3 (phosphopantothenoylcysteine decarboxylase complex subunit CAB3)
- YER010C (bifunctional 4-hydroxy-4-methyl-2-oxoglutarate aldolase/oxaloacetate decarboxylase)
- MAE1 (malate dehydrogenase (oxaloacetate-decarboxylating))
- HEM12 (uroporphyrinogen decarboxylase HEM12)
- PSD2 (phosphatidylserine decarboxylase 2)
- TRP3 (bifunctional anthranilate synthase/indole-3-glycerol-phosphate synthase)
- GAD1 (glutamate decarboxylase GAD1)
- SPE1 (ornithine decarboxylase SPE1)
